Organism: Homo sapiens
Source: Gene Ontology annotations
Aspect: molecular function
Evidence codes: IEA electronic annotation; ISS sequence or structural similarity

Genes annotated directly (1):
- PDE1A (phosphodiesterase 1A): enables, ISS; IEA

GO term: calmodulin-activated 3',5'-cyclic-GMP phosphodiesterase activity
Catalysis of the reactions: nucleoside 3',5'-cyclic GMP + H2O = GMP + H+; this activity is activated by binding to calcium-bound calmodulin.
Identifier: GO:0048101
Synonyms: calcium- and calmodulin-regulated cGMP-specific phosphodiesterase activity; calcium- and calmodulin-regulated cyclic-GMP phosphodiesterase activity; calcium/calmodulin-regulated cGMP-specific phosphodiesterase activity
Parent terms: is a 3',5'-cyclic-GMP phosphodiesterase activity
